Organism: Drosophila melanogaster
Source: Gene Ontology annotations
Aspect: biological process
Evidence codes: IEA electronic annotation

Genes annotated directly: involved in, IEA (8):
- Mtl (Mig-2-like)
- Rho1 (Rho1)
- htl (heartless)
- Cdc42 (Cell division cycle 42)
- RhoU (RhoU)
- RhoBTB (Rho-related BTB domain containing)
- RhoL (Rho-like)
- btl (breathless)

Further genes annotated to more specific terms (154):
18w, ab, Abi, AdamTS-A, Akt, aop, apt, awd, baz, bbg, BicC, bnl, brn, bun, Burs, byn, CalpB, CASK, Ced-12, cindr, cnk, Cortactin, cpb, Crk, csw,
cta, cup, Cyfip, dally, Delta, Dhc64C, Diap1, Dlg5, dlp, dome, dop, dor, dpp, drk, dsh, Dsor1, dysf, EcR, Egfr, egh, ena, esg, ex, flr, fog,
fz, Gbeta13F, Ggamma1, GMF, Hakai, hh, hop, how, hpo, if, jar, jeb, jing, kay, kel, kibra, kni, knrl, ksr, kug, kuz, LanB1, Lar, Lis-1, mbc,
Mhc, mim, mir-989, Mrtf, mthl1, mys, N, nudE, Pak3, par-1, par-6, pbl, phtm, pnt, pnut, psidin, Ptpmeg2, Pvf1, Pvr, pyr, Rab11, Rab5, Rab7, Rac1, Rac2,
Raf, Rala, Rap1, Ras85D, rhea, rib, rk, rols, ru, Sdc, Sec15, Sec5, Sec6, Sec8, Septin1, Septin2, sfl, sgl, Shc, shd, shg, shi, Sin3A, sl, slbo,
sli, smog, Socs36E, Sos, sosie, spi, spoon, sqd, sqh, sr, stai, Stam, Stat92E, stumps, tai, ths, tj, tsr, twf, upd1, usp, Vang, Vav, veli, Vhl,
wol, wts, yki, zip

GO term: ameboidal-type cell migration
Cell migration that is accomplished by extension and retraction of a pseudopodium.
Identifier: GO:0001667
Synonyms: ameboid cell migration; amoeboid cell migration; amoeboidal cell migration
Parent terms: is a cell migration
Child terms with annotated genes: establishment of cell polarity involved in ameboidal cell migration (4); mesodermal cell migration (20); epithelial cell migration (144); cell migration involved in gastrulation (17)
